Gene set: simple
Species: Homo sapiens
Database: Harmonizome dataset GeneRIF Biological Term Annotations
Set type: biological term
Association: gene-biological term associations from literature-supported statements describing functions of genes
Measurement: association by literature curation

Genes (192):
ABCB1, ADA, ADAM10, ADAMTSL4, ADIPOQ, ADRA1B, ADRB3, AFP, ALB, APEX1, APOB, APOBEC3A, APOBEC3C, APOE, APP, AR, AURKB, AZF1, BAX, BCL10, BCL6, BDNF, BRCA1, BRCA2, C3,
C9orf72, CALB2, CALCA, CALR, CD34, CD38, CD46, CDH1, CDH3, CDK2, CDKN1A, CDKN1B, CELA2A, CFH, CFTR, CHGA, CHPF, CHST6, CHSY1, CLN6, COL4A2, COL4A5, COMT, CR2, CRP,
CSMD1, CST3, CXCL8, CYP1A2, CYP1B1, CYP21A2, CYP2C9, DDX11, DLGAP5, DPYD, DRD4, DSG1, DYSF, EDNRB, EFNB1, EGFR, EPPK1, ERBB2, ERG, ERO1A, ESR1, ESR2, F5, F8, FGF2,
FGF23, FGFR3, FN1, FOXO1, FOXP3, G6PD, GAPDH, GAPDHS, GBA1, GCG, GHR, GHRL, GSTM1, GSTP1, GSTT1, H2AX, HBB, HBEGF, HCP5, HOXC5, HP, HSPA5, HTL, HTR1A, IFI16,
IGF2BP3, IL10, IL13RA1, IL1B, IL2, IL27, IL2RA, INA, ITGAM, JAK2, KCNE1, KCNQ1, KIAA0319, KIF11, KIF2C, KRAS, KRT18, KRT19, KRT20, KRT8, LDLR, LEP, LITAF, MAOA, MAPK14,
MDM2, MGMT, MKI67, MLH1, MMP1, MMP3, MMP9, MPL, MSH2, MTHFR, NDUFV1-DT, NES, NEWENTRY, NID2, NOD1, NPM1, NRG3, OPRM1, P2RX7, PCNA, PCSK9, PIK3CG, PIN1, POSTN, PPP1R2,
PRDM16, PRSS2, PSEN1, PTEN, RASSF2, RIPK2, S100A12, S100A6, SCN1A, SCN1B, SDC1, SERPINA1, SFRP2, SHBG, SLC2A9, SLC6A4, SMAD2, SMAD3, SMARCB1, SPINK1, STK4, TCHP, TF, TGFB1, TGFBI,
TGFBR1, TGFBR2, TH, TIMP4, TMEFF2, TNFSF10, TNNI3, TOP2A, TP53, TRPA1, TRPC3, TTN, TWIST1, TXNIP, VEGFA, VKORC1, VWF
